Organism: Homo sapiens
Source: Harmonizome dataset COSMIC Cell Line Gene CNV Profiles
Set type: cell line
Association: gene-cell line associations by copy number variation of gene across cell lines
Measurement: copy number variation by microarray

High copy number (309):
RASGRP4, PSMD8, C19orf33, SPRED3, YIF1B, KCNK6, PPP1R14A, CATSPERG, GGN, SPINT2, TSLIG3C, RYR1, IFNL3, IFNL2, PAK4, IFNL4, CAPN12, SPTBN4, SYCN, NCCRP1, ACP7, LGALS7, MAP4K1, EIF3K, ACTN4,
FBXO17, HNRNPL, MRPS12, BLVRB, SARS2, NFKBIB, RINL, FBXO27, SIRT2, ECH1, PLD3, PRX, SERTAD1, C19orf47, HIPK4, MIR641, SERTAD3, LRFN1, TTC9B, MAP3K10, AKT2, CCNP, IFNL1, GMFG, ZNF780A,
ZNF780B, FCGBP, MED29, MIR4530, LGALS13, DYRK1B, DLL3, EID2B, PAF1, SUPT5H, ZNF546, PSMC4, SAMD4B, SELENOV, PLEKHG2, ZFP36, RPS16, EID2, LEUTX, FBL, TIMM50, LGALS17A, CLC, LGALS14, LOC100129935,
LGALS16, PLEKHG4B, SRD5A1, LRRC14B, NSUN2, AHRR, IRX4, UBE2QL1, SDHA, IRX2-DT, MIR4457, CLPTM1L, MIR4635, IRX2, PDCD6, NKD2, SLC12A7, CCDC127, EXOC3-AS1, LOC100506688, EXOC3, LINC02145, NDUFS6, TPPP, SLC6A19,
SLC9A3, CEP72, MRPL36, TRIP13, MIR4456, SLC9A3-OT1, MED10, MIR4454, MIR4277, LOC100996325, LOC728613, ADAMTS16, IRX1, SLC6A3, TERT, SDHAP3, CFAP90, SLC6A18, LPCAT1, FASTKD3, ROPN1L-AS1, ATPSCKMT, MARCHF6, ROPN1L, CCT5,
ANKRD33B, CMBL, ZDHHC11, DAP, MTRR, TARS1, MIR4458, LOC729506, MIR4636, C5orf22, DROSHA, BASP1-AS1, TTC33, SEMA5A, LOC100506548, BASP1, RETREG1, ZNF622, SUB1, PRKAA1, RPL37, LOC340113, SNORD72, RXFP3, CARD6,
TAS2R1, NPR3, MARCHF11, SNORD123, PLCXD3, PTGER4, SLC45A2, MROH2B, C1QTNF3, MYO10, LOC401177, AMACR, C7, EGFLAM, OTULINL, RICTOR, GDNF, WDR70, GDNF-AS1, DAB2, C6, LIFR, IL7R, ANKH, DNAH5,
C9, MIR3650, SPEF2, SLC1A3, FYB1, CPLANE1, LOC100130744, EGFLAM-AS2, EGFLAM-AS4, NUP155, MIR4637, ZBTB35, LOC153684, CAPSL, LOC100506639, RIMOC1, LOC100132356, HMGCS1, NIPBL, TRIO, CCL28, FBXO4, LOC648987, OSMR, ANXA2R,
LOC646719, OXCT1, GHR, LMBRD2, RANBP3L, FBXL7, UGT3A1, TMEM267, C5orf34, UGT3A2, MRPS30, MIR580, SKP2, CCDC152, SELENOP, PAIP1, PRLR, AGXT2, RAI14, FGF10, RAD1, HCN1, BRIX1, DNAJC21, TTC23L,
NNT, LOC340107, PCDH17, LGALS4, LGALS7B, ALG10, FGD4, RNU6-78P, RESF1, H3-5, DENND5B-AS1, DNM1L, PKP2, AMN1, SYT10, ETFBKMT, HLA-DRB1, DENND5B, BICD1, HLA-DRB6, TSPAN11, DDX11, HLA-DRB5, DDX11-AS1, YARS2,
SINHCAF, OVOS2P, LINC00941, FLJ13224, TMTC1, SNORA75, OVCH1-AS1, OVCH1, IPO8, CAPRIN2, KLHL42, MRPS35, REP15, CCDC91, MANSC4, PPFIBP1, PTHLH, SMCO2, BMAL2, TM7SF3, FGFR1OP2, MED21, C12orf71, STK38L, MIR2053,
INTS13, MIR920, TENT4A, MIR4278, ITPR2, BRD9, LOC442132, CSMD3, LINC00477, ADCY2, SOX5, ZFR, MIR4279, BCAT1, MTMR12, LINC02909, ADAMTS12, IRAG2, LOC285692, PDZD2, ETFRF1, GOLPH3, DNAI7, CTNND2, KRAS,
LSP1P3, CDH6, PRDM9, CDH10, CDH9, PMCHL1, GUSBP1, CDH12, CDH18

Low copy number (320):
ABCB7, MIR421, MIR545, MIR374C, ZCCHC13, SLC16A2, UPRT, MIR374B, RLIM, NEXMIF, MIR374A, TTC3P1, CXorf49B, HMBOX1, TSIX, LINC00891, JPX, XIST, MAGEE2, FTX, CITED1, RPS4X, RPS26P11, PDZD11, HDAC8,
PJA1, FAM236A, MAP2K4P1, PABPC1L2B, ARR3, GJB1, CXCR3, DGAT2L6, OTUD6A, BCYRN1, ERCC6L, FOXO4, DMRTC1, MIR676, NONO, PIN4, DLG3, SLC7A3, PBDC1, ITGB1BP2, NALF2, NAP1L6P, NAP1L2, KIF4A, TAF1,
SNX12, FAM226B, GCNA, AWAT2, P2RY4, AWAT1, PHKA1, CHIC1, ZDHHC15, RTL5, INGX, LINC00269, RAB41, GDPD2, CDX4, NHSL2, EDA, TEX11, ZMYM3, OGT, PABPC1L2A, IGBP1, FLJ44635, IL2RG, MAGEE1,
TAF9B, MED12, NLGN3, CYSLTR1, CXorf65, MIR384, MIR4328, P2RY10, LPAR4, PGK1, RTL3, ITM2A, TBX22, GPR174, FGF16, COX7B, ATP7A, LOC286083, PGAM4, DLGAP2, APEX2, KBTBD11, KLF8, MIR4536-1, SH3BGRL,
MAGEH1, PAGE3, HMGN5, ALAS2, MTRNR2L10, UBQLN2, PAGE5, USP51, MAGT1, UQCRBP1, ERICH1, PAGE2, MYOM2, ARHGEF10, VCF2, FOXR2, TRO, CLN8, PAGE2B, PFKFB1, MIR596, ATRX, SNORD31, VSIG4, MIR223,
MSN, HEPH, EDA2R, ZC4H2, ZC3H12B, LAS1L, FRMD8P1, MIR1468, EFNB1, AR, OPHN1, LINC00558, YIPF6, FNDC3A, STARD8, MIR1297, PRR20E, PRR20D, PRR20B, SSX5, SSX9P, AMER1, ARHGEF9, SSX1, SLC38A5,
FTSJ1, SSX3, BRWD3, TENT5D, SSX4B, LINC00462, LOC643486, ZXDB, GAGE12F, GAGE8, GAGE2D, CENPVL1, GAGE12D, GAGE12J, CYSLTR2, MAGED1, GSPT2, GAGE13, GAGE2C, GAGE2B, ASB12, SYN1, GAGE2A, GAGE2E, MIR4769,
ZNF81, ELK1, MTMR8, GAGE1, ZNF41, ARAF, GAGE4, CFP, MIR5007, SNORA11C, ZXDA, PORCN, TIMP1, ZNF157, EBP, TBC1D25, CHM, FAAH2, MIRLET7F2, GNL3L, POU3F4, HSD17B10, MIR98, NAP1L3, PCDH11X,
RIBC1, SMC1A, SLC35A2, SYP, CCDC22, PAGE4, PAGE1, PRAF2, USP11, FBXO25, PRICKLE3, INE1, RBM10, RRAGB, PCSK1N, PIM2, GATA1, WDR13, OR4F21, MAGIX, ERAS, UBA1, CXXC1P1, TIMM17B, GPKOW,
MAGED4B, MAGED2, CACNA1F, USP27X-DT, PLP2, TDRP, PQBP1, RBM3, PPP1R3F, ZNF182, GAGE10, HDAC6, USP27X, FOXP3, UXT, WDR45, ITIH6, CDK16, SNORA11, POF1B, ZNF711, TGIF2LX, DACH2, SPIN2B, GPR173,
TSPYL2, SPIN2A, XAGE2, FAM133A, RPS6KA6, XAGE1B, SSX8P, XAGE3, FAM156B, FGD1, SPIN4, SSX7, SATL1, HUWE1, UBE2DNL, TSR2, MIR660, MIR502, OTUD5, BMP15, XAGE5, DGKK, SSX2, SSX2B, MIR500A,
WAS, KCND1, MIR532, GRIPAP1, CCDC120, MIR501, MIR500B, NUDT11, NUDT10, CCNB3, MIR188, CLCN5, TFE3, SUV39H1, AKAP4, SPANXN5, MIR362, GLOD5, SPIN3, FAM156A, HDX, PABPC5, CPXCR1, APOOL, KDM5C,
IQSEC2, CYLC1, KLHL4, SHROOM4, SNORA11D, MAGED4, ZNF596, RPL23AP53, SPACA5, ZNF630, RCBTB2, SSX6P, WNK3, PHF8, FAM120C, RPA4, LPAR6, RB1, DIAPH2, IFNE

Gene set: NCI-H2009
